microtubule minus-end binding
Gallus gallus, Gene Ontology annotations

Binding to the minus end of a microtubule.

Identifier: GO:0051011
Parent terms: is a microtubule binding
Aspect: molecular function
Evidence codes: IBA biological aspect of ancestor; IEA electronic annotation

Genes annotated directly (3):
- CAMSAP2 (calmodulin regulated spectrin associated protein family member 2): enables, IBA; IEA
- CAMSAP1 (calmodulin regulated spectrin associated protein 1): enables, IBA; IEA
- NUMA1 (nuclear mitotic apparatus protein 1): enables, IBA; IEA

Genes annotated directly: contributes to, IBA (5):
- TUBGCP6 (tubulin gamma complex associated protein 6)
- TUBGCP5 (tubulin gamma complex associated protein 5)
- TUBGCP2 (tubulin gamma complex associated protein 2)
- TUBGCP3 (tubulin gamma complex associated protein 3)
- TUBGCP4 (tubulin gamma complex associated protein 4)
